# Nail-Patella Syndrome

Organism: Homo sapiens
Source: DisGeNET, all sources
Class: Disease or Syndrome

Score 0.3 or more (1):
- LMX1B (LIM homeobox transcription factor 1 beta)

Score 0.1 to 0.3 (2):
LDB1 SMOC1

Score below 0.1, mostly text-mined (35):
- COL5A1 (collagen type V alpha 1 chain)
- CSF2 (colony stimulating factor 2)
- LAMC2 (laminin subunit gamma 2)
- ADAMTS2 (ADAM metallopeptidase with thrombospondin type 1 motif 2)
- APOE (apolipoprotein E)
- PDLIM5 (PDZ and LIM domain 5)
- AK1 (adenylate kinase 1)
- PAX2 (paired box 2)
- MCIDAS (multiciliate differentiation and DNA synthesis associated cell cycle protein)
- ABL1 (ABL proto-oncogene 1, non-receptor tyrosine kinase)
- ASS1 (argininosuccinate synthase 1)
- CASP3 (caspase 3)
- FLNB (filamin B)
- NR5A1 (nuclear receptor subfamily 5 group A member 1)
- GHRHR (growth hormone releasing hormone receptor)
- GSN (gelsolin)
- HCRT (hypocretin neuropeptide precursor)
- IL15 (interleukin 15)
- IL18 (interleukin 18)
- MAPT (microtubule associated protein tau)
- MEFV (MEFV innate immunity regulator, pyrin)
- MTTP (microsomal triglyceride transfer protein)
- PAEP (progestagen associated endometrial protein)
- MAPK8 (mitogen-activated protein kinase 8)
- TNF (tumor necrosis factor)
- USO1 (USO1 vesicle transport factor)
- IL18R1 (interleukin 18 receptor 1)
- PTLAH (patella aplasia-hypoplasia)
- EBI3 (Epstein-Barr virus induced 3)
- NXF1 (nuclear RNA export factor 1)
- SEC14L2 (SEC14 like lipid binding 2)
- CD2AP (CD2 associated protein)
- REM1 (RRAD and GEM like GTPase 1)
- NPSR1 (neuropeptide S receptor 1)
- NPS (neuropeptide S)

UMLS: C0027341
